Organism: Mus musculus
Source: MSigDB 2026.2.Mm, GO biological process

Members (14):
Csf1, Stap1, Trem2, Pde1b, Alpl, Ptpn2, Fer, Tlr4, Dok1, Tlr2, Ccl2, Csf1r, Dcstamp, Gm45837

Set: GOBP_RESPONSE_TO_MACROPHAGE_COLONY_STIMULATING_FACTOR
response to macrophage colony-stimulating factor
Exact source: GO:0036005
